# D-serine transmembrane transport

Organism: Gallus gallus
Source: Gene Ontology annotations
Aspect: biological process
Evidence codes: IBA biological aspect of ancestor

The process in which of D-serine, the D-enantiomer of 2-amino-3-hydroxypropanoic acid is transported across a lipid bilayer, from one side of a membrane to the other, by means of some agent such as a transporter or pore.

Genes annotated directly (1):
- SLC7A10 (solute carrier family 7 member 10): involved in, IBA

Identifier: GO:0042942
Parent terms: is a amino acid transmembrane transport; is a serine transport; is a D-amino acid transport; is a carboxylic acid transmembrane transport
